Organism: Homo sapiens
Source: DGIdb

Targets (20):
- ABL1 (ABL proto-oncogene 1, non-receptor tyrosine kinase): inhibitor; CGI, CIViC, COSMIC, ChEMBL, DoCM, FDA, GuideToPharmacology, JAX-CKB, MyCancerGenome, OncoKB, PharmGKB, TALC, TTD, TdgClinicalTrial
- BCR (BCR activator of RhoGEF and GTPase): inhibitor; ChEMBL, FDA, PharmGKB
- BRAF (B-Raf proto-oncogene, serine/threonine kinase): JAX-CKB
- BRCA2 (BRCA2 DNA repair associated): CIViC
- CAMK1D (calcium/calmodulin dependent protein kinase ID): inhibitor; GuideToPharmacology
- CAMK2G (calcium/calmodulin dependent protein kinase II gamma): inhibitor; GuideToPharmacology, PharmGKB
- FRK (fyn related Src family tyrosine kinase): inhibitor; GuideToPharmacology
- FYN (FYN proto-oncogene, Src family tyrosine kinase): inhibitor; GuideToPharmacology
- HCK (HCK proto-oncogene, Src family tyrosine kinase): inhibitor; ChEMBL
- LYN (LYN proto-oncogene, Src family tyrosine kinase): inhibitor; ChEMBL, GuideToPharmacology
- MAP4K5 (mitogen-activated protein kinase kinase kinase kinase 5): inhibitor; GuideToPharmacology
- SIK1 (salt inducible kinase 1): inhibitor; GuideToPharmacology
- SIK2 (salt inducible kinase 2): inhibitor; GuideToPharmacology
- SIK3 (SIK family kinase 3): inhibitor; GuideToPharmacology
- SRC (SRC proto-oncogene, non-receptor tyrosine kinase): inhibitor; ChEMBL, GuideToPharmacology, TALC, TTD, TdgClinicalTrial
- STK10 (serine/threonine kinase 10): inhibitor; GuideToPharmacology
- STK24 (serine/threonine kinase 24): inhibitor; GuideToPharmacology
- STK4 (serine/threonine kinase 4): inhibitor; GuideToPharmacology
- TNK2 (tyrosine kinase non receptor 2): inhibitor; GuideToPharmacology
- TXK (TXK tyrosine kinase): inhibitor; GuideToPharmacology

Compound: BOSUTINIB
